Organism: Homo sapiens
Source: miEAA, miRWalk Pathways mature

microRNAs (33):
- hsa-miR-103a-3p
- hsa-miR-10a-5p
- hsa-miR-1226-5p
- hsa-miR-125a-5p
- hsa-miR-140-3p
- hsa-miR-141-3p
- hsa-miR-151a-3p
- hsa-miR-155-5p
- hsa-miR-15a-5p
- hsa-miR-16-5p
- hsa-miR-193b-3p
- hsa-miR-195-5p
- hsa-miR-196a-5p
- hsa-miR-199a-5p
- hsa-miR-200a-3p
- hsa-miR-200b-3p
- hsa-miR-200c-3p
- hsa-miR-214-3p
- hsa-miR-218-5p
- hsa-miR-223-3p
- hsa-miR-224-5p
- hsa-miR-23b-3p
- hsa-miR-26b-5p
- hsa-miR-32-5p
- hsa-miR-335-5p
- hsa-miR-33a-5p
- hsa-miR-34a-5p
- hsa-miR-421
- hsa-miR-429
- hsa-miR-486-5p
- hsa-miR-877-3p
- hsa-miR-877-5p
- hsa-miR-92a-3p

microRNA set: WP288 NLR proteins
